Organism: Mus musculus
Source: miEAA, miRTarBase mature

microRNAs (2):
mmu-miR-190a-5p, mmu-miR-301b-3p

microRNA set: Itm2b
